# PIM3 (Pim-3 proto-oncogene, serine/threonine kinase)

Organism: Homo sapiens
Source: KEA3, STRING.bind library
Content: physical partners from STRING

Interacting proteins (19):
- CAB39 (calcium binding protein 39)
- CAB39L (calcium binding protein 39 like)
- CAMKK1 (calcium/calmodulin dependent protein kinase kinase 1)
- CAMKK2 (calcium/calmodulin dependent protein kinase kinase 2)
- OXSR1 (oxidative stress responsive kinase 1)
- PRKAB1 (protein kinase AMP-activated non-catalytic subunit beta 1)
- PRKAB2 (protein kinase AMP-activated non-catalytic subunit beta 2)
- PRKAG1 (protein kinase AMP-activated non-catalytic subunit gamma 1)
- PRKAG2 (protein kinase AMP-activated non-catalytic subunit gamma 2)
- PRKAG3 (protein kinase AMP-activated non-catalytic subunit gamma 3)
- SLC2A10 (solute carrier family 2 member 10)
- SLC2A12 (solute carrier family 2 member 12)
- SLC2A13 (solute carrier family 2 member 13)
- SLC2A6 (solute carrier family 2 member 6)
- SLC2A8 (solute carrier family 2 member 8)
- STK39 (serine/threonine kinase 39)
- STRADA (STE20 related adaptor alpha)
- STRADB (STE20 related adaptor beta)
- TIMP1 (TIMP metallopeptidase inhibitor 1)
